# KAT7 (lysine acetyltransferase 7)

Organism: Homo sapiens
Source: ChEA3 tissue library, liver
Content: genes co-expressed with the factor in samples of this tissue

Co-expressed genes (300):
KLLN PDGFA CHST5 BROX RP11-113I24.1 DPPA4 PGBD4 ANKS1B ELAVL3 CRB1 ABC7-42418200C9.1 FAM76A MIR9-1HG RP11-473P24.2 AC008686.1 CD47 AC091493.1 LMO3 FKBP9P1 EMX2 RP11-354K4.1 CPEB1 MS4A2 SRGAP2B DPP6
HNRNPA1P54 SPATA17 GPATCH2 CCR4 PPIAL4G ZSWIM1 RPS3AP46 BAG4 CNR2 EFR3B RP11-350G24.2 TBR1 SCRG1 MSX1 SAG GCM1 CTD-2062F14.2 SLITRK2 C10orf67 MTHFD2P1 PPM1N KB-1980E6.2 AICDA SCUBE1 GPR85
GDPGP1 CELF4 MYOG BCDIN3D SFI1 NIFKP4 ZNF578 LRTM1 ZNF527 ZNF688 GABBR2 RPGRIP1 ZNF333 MYO3B KIAA1210 DNAJB5P1 FGF8 PPIE TRIM72 LRRC37A IL5RA DCUN1D3 RNF150 ZBTB8B RIPPLY3
RNASEH2B PTGIR EYA1 FBXO48 TNFRSF13C FFAR2 ZNF285 SENP2 PCDHB1 NABP1 ZNF280B EEF1A1P31 ZNF462 DAW1 RP11-154D6.2 DR1 ZNF354B TTLL5 CD3G MINAR2 SIX3 FABP5P3 ST8SIA1 GSTT4 PPIL6
WNT3 ZNF26 ADRB1 FAM110D SLC26A4 UBTFL9 ZNF66 RP5-928E24.4 SYT14 HMGN1P14 AP3B2 KCNMB1 ACVR2A RP1-34L19.1 CSF2RA SHOX ZNF284 ZDHHC15 GRIA4 MSI1 RSRC1 SUZ12P1 DCD OR9Q1 ZNF70
PARD6B NCAM1 SLC60A2P1 SLC25A48 UBTFL11 CDKL1 LLNLF-187D8.1 TNIP3 NMD3 PCNX2 SLC30A4 RP11-93O17.2 ZNF268 ZNF652 RP11-123C21.2 RP11-43P5.1 PTCH2 CELF5 RAD51C TOX4 TNFSF13B SENP5 STAG2 ENOX1 RAB12
AC002429.5 BCL10 ALG14 TIMM50 ZNF100 OPRK1 SERAC1 KCNJ3 DCLRE1C TRIM45 ERCC4 TIAL1 CACNA1A LYPD4 AC073055.2 TTI2 RNY4P13 GPALPP1 GJD2 CDKAL1 USP27X RAD52 RAD54L2 RP5-994D16.11 AC006509.7
PAX5 RHD RPS2P45 BLTP3A GDAP2 CCNDBP1 MON1B PAN3 CDH4 CCBE1 ITGB3BP RBFOX3 FGF18 HYAL4 TDRD12 HTATSF1P1 RP4-569D19.5 ATP8A2 AC004386.4 CNKSR2 MEIOC C16orf54 MICA AC083899.1 MMACHC
RPS6KA6 DAAM1 ME2 RP11-111M22.2 CFAP251 ZNF414 RP11-503N18.5 ADNP DNAL1 NPFFR1 NOVA1 RP11-451G4.2 TCEANC2 GRM3 FANCD2 SNHG33 CCNB3P1 RP11-358L22.2 PLCE1 RP11-820K3.2 TNRC6B CFAP157 RP11-455G16.1 BTBD9 USF1
EEF1A1P13 FAM110B TRIM13 CFAP107 GBP1P1 WDR43 SRGAP1 ZNF492 RP11-484L7.1 CDC42SE1 LCLAT1 CTD-2036J7.1 ZNF506 RBM22P2 EXPH5 PIGX OR7E148P FOXB1 AC000367.1 NEK8 PSG2 RIC8B TRIM38 CYCSP35 BTN3A2
ZNF638 ZNF546 TFAP2C CEP152 SLITRK4 RP1-81D8.6 RNASEH1 TPTE2P2 MARCKSL1P2 CEP83 FCGR2A SLU7 RIT1 DCAKD PIAS2 SPMIP8 POU2F1 PXYLP1 GRAMD4P3 RP11-112L18.1 RP11-477G18.1 H4C8 CDC5L SBNO1 ZNF778
TRO SAMD13 INTS6 FBXL17 STK31 CNNM2 LRRTM4 OR7E55P ZNF286B ZNF121 XYLT2 SLX4IP ZNF426 RPL7AP64 RP11-435I10.5 MAPKBP1 ZNF320 AC003002.6 KHDC1 RP11-628J14.1 HAUS5 TRIML2 SENP7 U2AF1L4 CLASP1
